transforming growth factor beta receptor superfamily signaling pathway
Caenorhabditis elegans, Gene Ontology annotations

The series of molecular signals initiated by an extracellular ligand binding to a member of the transforming growth factor receptor superfamily, and ending with the regulation of a downstream cellular process, e.g. transcription.

Identifier: GO:0141091
Synonyms: TGF-beta receptor superfamily signaling pathway; TGF-beta receptor superfamily signalling pathway; TGFbeta receptor superfamily signaling pathway; TGFbeta receptor superfamily signalling pathway; transforming growth factor beta receptor superfamily signalling pathway
Parent terms: is a cell surface receptor protein serine/threonine kinase signaling pathway
Child terms with annotated genes: transforming growth factor beta receptor signaling pathway (7); BMP signaling pathway (11); activin receptor signaling pathway (3)
Aspect: biological process
Evidence codes: IEA electronic annotation; IGI genetic interaction

Genes annotated directly (2):
- mab-31 (Male abnormal protein mab-31): involved in, IGI with sma-6, WB:WBVar00251563 PMID:20687916
- sma-9 (Transcription factor sma-9): involved in, IEA

Further genes annotated to more specific terms (17):
- sma-10 (Leucine-rich repeats and immunoglobulin-like domains protein sma-10)
- daf-4 (Cell surface receptor daf-4;Serine/threonine-protein kinase receptor;receptor protein serine/threonine kinase)
- sma-6 (Serine/threonine-protein kinase receptor sma-6)
- daf-5 (Ski protein homolog)
- obr-3 (PH domain-containing protein)
- daf-7 (Dauer larva development regulatory growth factor daf-7)
- daf-3 (Smad protein daf-3)
- sma-3 (Dwarfin sma-3)
- sma-4 (Dwarfin sma-4;MH2 domain-containing protein)
- kin-29 (Serine/threonine-protein kinase kin-29)
- tig-2 (TGF-beta family profile domain-containing protein)
- drag-1 (Repulsive guidance molecule B homolog drag-1)
- sma-2 (Dwarfin sma-2;MH2 domain-containing protein)
- dbl-1 (Protein dbl-1)
- daf-8 (Smad protein daf-8)
- daf-14 (Smad-related protein daf-14)
- daf-1 (Cell surface receptor daf-1)
